Eospalax fontanierii cansus: curated Gene Ontology annotations
Source: UniProt-GOA
Evidence codes: ISS sequence or structural similarity

mitochondrial inner membrane (cellular component, GO:0005743)
- MT-CYB (Cytochrome b): located in, ISS
